# microvillus membrane

Organism: Sus scrofa
Source: Gene Ontology annotations
Aspect: cellular component
Evidence codes: IBA biological aspect of ancestor; IEA electronic annotation

The portion of the plasma membrane surrounding a microvillus.

Genes annotated directly (3):
- PODXL (podocalyxin like): is active in, IBA
- LOC100521743 (cubilin-like): is active in, IEA
- AMN1 (antagonist of mitotic exit network 1 homolog): is active in, IEA

Genes annotated directly: located in, IEA (14):
CD24, CDHR2, CDHR5, CTNNB1, DPEP1, ITGAV, ITGB3, MSN, PDPN, PROM1, PROM2, PTPRH, SLC6A6, SLC7A8

Identifier: GO:0031528
Parent terms: is a cell projection membrane; part of microvillus
